# potassium ion transmembrane transport

Organism: Pseudomonas aeruginosa PAO1
Source: Gene Ontology annotations
Aspect: biological process
Evidence codes: IBA biological aspect of ancestor; IEA electronic annotation

A process in which a potassium ion is transported from one side of a membrane to the other.

Genes annotated directly (1):
- trkH (potassium uptake protein TrkH): involved in, IEA; IBA

Genes annotated directly: involved in, IBA (7):
nhaP, PA3660, kdpB, kdpA, PA1496, trkA, kdpC

Genes annotated directly: involved in, IEA (6):
- kdpF (potassium-transporting ATPase subunit F)
- kefB (glutathione-regulated potassium-efflux system protein KefB)
- kup (potassium transport system protein kup)
- PA2135 (transporter)
- PA3739 (sodium/hydrogen antiporter)
- PA5021 (sodium/hydrogen antiporter)

Identifier: GO:0071805
Synonyms: potassium ion membrane transport
Parent terms: is a potassium ion transport; is a monoatomic cation transmembrane transport
Child terms with annotated genes: potassium ion import across plasma membrane (1)
